Organism: Arabidopsis thaliana
Source: Gene Ontology annotations
Aspect: biological process
Evidence codes: IEP expression pattern

Genes annotated directly (1):
- ADH1 (alcohol dehydrogenase 1): involved in, IEP PMID:12509334

GO term: response to caffeine
Any process that results in a change in state or activity of a cell or an organism (in terms of movement, secretion, enzyme production, gene expression, etc.) as a result of a caffeine stimulus. Caffeine is an alkaloid found in numerous plant species, where it acts as a natural pesticide that paralyzes and kills certain insects feeding upon them.
Identifier: GO:0031000
Parent terms: is a response to purine-containing compound; is a response to alkaloid
